congenital nonspherocytic hemolytic anemia 1
Homo sapiens, Rat Genome Database disease ontology annotations

A congenital nonspherocytic hemolytic anemia that has material basis in mutation in the G6PD gene on chromosome Xq28, and is the most common genetic form of chronic and drug-, food-, or infection-induced hemolytic anemia.

Identifier: DOID:0051003
Synonyms: CNSHA1; congenital nonspherocytic hemolytic anemia-1
Parent terms: is a X-linked monogenic disease; is a congenital nonspherocytic hemolytic anemia
Evidence codes: IAGP association of genotype and phenotype

Genes annotated directly (2):
- CASK (calcium/calmodulin dependent serine protein kinase): IAGP from ClinVar PMID:25741868
- G6PD (glucose-6-phosphate dehydrogenase): IAGP from OMIM; IAGP from ClinVar PMID:10221015; IAGP from ClinVar PMID:10571945; 22 more
